# Tripelennamine H1-Antihistamine Action

Organism: Homo sapiens
Source: SMPDB, Enrichment Map gene sets

Genes (8):
GNAQ GNB1 GNG2 HRH1 ITPR1 NFKB1 PLCB1 PRKCB

Identifier: SMP0057587
